# 18398820-table2

Organism: Homo sapiens
Source: Harmonizome dataset GeneSigDB Published Gene Signatures
Set type: PubMedID
Association: gene-PubMedID associations by PubMedID of publication reporting gene signature
Measurement: association by data aggregation

Genes (47):
OTUD4, PTN, ITGA6, ITGA2, PAWR, WDCP, NR4A3, SLC14A1, VCAN, TRIO, ACTG1, SERPINE1, UBR5, CAV1, HNRNPAB, OTUB2, TNFAIP3, MAST4, CCN1, CPPED1, ATP1B3, TFRC, SLC38A2, ENO1, MTHFD2,
VEZT, LMAN1, NAP1L1, AREG, SQLE, TRIB1, LRRFIP1, NAV3, DLL1, LAYN, CHSY1, ACSL4, PHLDB2, KRR1, KRABD4, IDI1, RGS5, IL6, TNK2, LDHA, COL4A6, GBP1

Study: PMID:18398820
Link: http://genesigdb.org/genesigdb/signaturedetail.jsp?signatureId=18398820-table2
